Organism: Homo sapiens
Source: Harmonizome dataset GeneRIF Biological Term Annotations
Set type: biological term
Association: gene-biological term associations from literature-supported statements describing functions of genes
Measurement: association by literature curation

Genes (821):
CTNNB1, LTB4R2, ALDH1A2, CRKL, PIEZO1, FGFRL1, AR, CCNA1, NGFR, SERPINA1, MSH6, ITIH5, NRP1, APEX1, SMTN, XRCC4, TOP3A, RRM2, ALOX12, SLC15A1, CTNNA1, CTSD, RPS6KB1, SENP1, MYH9,
KRAS, ROCK1, SULT1A1, ARID1A, APC, RSF1, IL18, RASA1, NEWENTRY, MAGEA9, LASP1, SFTPD, MTOR, EDNRA, TMPRSS2, ADRA1A, TRIO, CALR, OGG1, SERPINE1, IL10, CCL18, HSPA2, FOXM1, FANCL,
CMA1, MIR320A, SATB1, CYP2C19, MMP8, DNMT1, DES, GALNT1, CAV2, CCND3, HES1, SCNN1G, HSPA4, TBX2, SSTR3, ADRB2, MIR29C, KRT7, PTAFR, MTHFR, MDM2, NR3C1, NF1, CD163, FHL1,
PIGU, PFDN2, UPK3A, ZIC4, CCNE1, BAX, YWHAB, BCL2, MTUS1, CXCL12, PML, ABO, RMI1, RALB, BCL2L1, KLF4, FGF2, ELK1, NAT2, HMMR, PTEN, SLCO2B1, FABP4, AKR1C2, FHIT,
MIR517A, FZD8, RHOC, NTN1, MIR129-1, MIR101-1, PON1, GSTZ1, DEFA1, COL1A2, CXCL5, KIF11, ANXA10, GRN, UGT1A7, THBS1, CYP1A1, APAF1, L1TD1, F2, HPSE, PDE5A, FOS, PODXL, HAS2,
MALAT1, BIRC2, YAP1, CYP2E1, TYMP, MIR27B, MIR222, SOX2, NFE2L2, TACR1, EZR, MIR203A, JUN, CREB1, HSPB1, TP63, NNMT, MLH1, HMGN5, IGBP1, EGR1, PLCG1, PSCA, ERBB3, STMN1,
MMP3, UCA1, STK11, KLK5, ALK, SSTR5, COMT, BDKRB2, CCNB1, PTGS2, XRCC6, ANGPT2, MIR126, CD74, H2AX, GCNT1, F2R, UGT1A, APOC2, PRKCA, BLCAP, FGFR3, TNC, CKS2, APOC3,
NRG4, MIR499A, IL1A, EZH2, SH3GLB1, RIT1, SPINK1, PPL, HOXB5, PARP1, UMPS, RARB, OGA, DAB2IP, FOSL1, SFRP1, MICA, SAA4, SOCS3, IRF1, BTG2, XPC, CDH4, ZEB2, GSTO2,
MIR221, AXL, CXADR, KLRK1, AS3MT, AMBP, ITGAL, PPP1CA, CHRNA3, MIR124-3, LGALS8, FN1, NFKB1, SGK1, CXCR4, TNFSF10, SNAI1, RASSF1, PCDH17, ERCC5, IFNL2, KRT20, EGFR, MUC1, SYK,
HPGD, PA2G4, PIM1, DEK, RIN1, CHEK2, BAIAP2L1, FSCN1, MIR449A, E2F3, CAMP, S100A4, TOP2A, UBE2C, BIRC3, HAS1, CHKA, HMGA2, ST3GAL1, CLU, UGT1A6, SOCS7, WWOX, TEK, NUPR1,
MIR7-1, ERBB4, YBX1, LRIG3, ICAM1, XRCC3, DAPK1, ADM, SOX4, LAMC2, FOLH1, RECK, XAF1, MYBL2, TGFBI, MAGEA4, CAGE1, KRT14, CDH1, SREBF2, KCNMA1, AURKB, P2RX1, ARHGDIB, PLK1,
IGF1, BMPR2, SFRP5, BIRC7, ZNF154, CHI3L1, MIR7-3, MAD2L1, FAS, RBP1, HOXA9, PLCE1, EGF, PIWIL2, EIF4EBP1, VEGFD, MAPK1, TGFB1, SEPTIN4, ABCB1, PSEN2, ERG, TLR4, MIR18A, IL5,
MEG3, SDHA, SPARC, TGFBR3, MIR1-1, MUC5AC, EP300, FGFR2, MIR143, KDR, NCOA3, CDC20, SERPINF1, GDF9, ADAM28, CASP3, CYP1B1, F2RL1, CDKN1A, RHOBTB2, BLACAT1, CTTN, CYP4B1, IL17A, EDN1,
ETS1, AGTR1, IGF2, MIR146A, SOD2, MUC5B, SLCO1B3, TERT, EN2, ALKBH8, ACTN4, MAP2K4, HSD3B2, IFNA1, FASLG, GGH, TYMS, EOMES, WNT5A, CSF3R, ESR1, TP73, ERCC1, IFNAR1, CSMD1,
IL1RN, CDK4, TNFSF15, MFGE8, PEBP1, ABCG2, TNFRSF25, TGFBR1, CXCL8, SCNN1B, MIR31, VCAN, PIK3CA, PRKDC, CYP2D6, MMP2, SLC14A1, BMI1, HOXB13, NOS2, TXNIP, SRC, PFN1, APOA2, NPM1,
MSH3, BMX, PRSS3, S100A11, CEACAM5, IL12B, DNMT3B, GNL3, HOTAIR, FAAH, NRP2, ZDHHC11, JAG2, CD109, EIF4E, USP28, RPA1, ADIPOR1, STAT1, GSTM1, GJA1, NUMA1, MAPK8, BAMBI, REG3A,
CDH13, GJC1, UGT2B7, UPK1B, CD9, GSN, CDK6, SLC7A11, OPCML, BMP10, TPPP, CRP, CYP19A1, IL4, MAPKAPK2, SDC1, MIR19A, VDR, DMBT1, BDKRB1, BRINP1, GDF15, SKP2, SFRP2, ALDH1A1,
MIR7-2, MAP2K3, SLCO1B1, PEPD, MIR23B, MYCL, SSTR2, TNF, DSG3, GSTO1, QRFP, MSRB2, MIR125B1, CTLA4, BECN1, NMU, FOLR1, JAK2, TRPA1, SPP1, SLC19A1, GNB4, BCL2L12, KIT, TMEFF2,
TNFRSF10A, BSG, NCOA1, ORM1, CARD10, HLA-A, RBM3, HRAS, TBXAS1, CASP8, PAX6, GC, ALOX5, ITGB1, TP53, SSTR1, CASP2, HK2, IFN1@, RUNX3, SERPINC1, NRAS, DAB2, EPCAM, STAT3,
AURKA, UHRF1, RALGAPA2, PPARD, HLA-G, PRSS8, GLIPR1, ISG15, DICER1, KRT1, FUBP1, ALCAM, PPARG, NR4A2, CIP2A, EFNA1, MIR196A2, RAB25, ILK, MIR24-1, RELA, MIR133B, MIR490, TNFRSF11B, IL13,
ADRB3, LRAT, MIR100, CCN1, NCOA2, ANGPT1, PLK2, RPA2, CLMB, SHH, USP22, PLAUR, CCND1, SLC2A3, ESM1, GSTP1, SFRP4, TLX3, MIR27A, MUC16, MMP1, UPK1A, GLI2, KLF5, HDAC6,
MTR, KPNA2, ERCC4, MIR21, CHD1L, GGCT, VEGFB, MET, ETS2, KAT7, TIMP2, PKP2, IGF1R, GSTA1, S100P, JUP, GATA6, DLL4, RTKN, ERCC6, VEGFC, SERPINB5, MSH2, CDK1, NCOR1,
E2F1, CSTP1, DAPK2, LGALS3, IGFBP3, FGF10, CUL3, CDH3, POU5F1, CSE1L, MAPK3, APOA1, ACKR3, MIR10A, MIR200B, PFKFB4, IGF2R, GSTT1, FGFR1, TWIST1, SCNN1A, HMOX1, CCR2, SDC3, EBAG9,
POU4F2, CKAP4, KRT18, CHRM3, ID4, ID2, FUBP3, CDH11, MIF, CD274, KISS1, TERC, UNC5A, CDH2, VIM, TBX3, TSGA10, ARL6IP5, H19, XPO5, STAG2, FLT4, HLA-E, CHRNA5, SFN,
MTDH, PINX1, POSTN, RBX1, SSTR4, CAV1, PTPN21, SOX9, NOS3, RALA, APOB, LRIG1, ANXA1, MMP9, CFLAR, SRSF9, DCN, COL10A1, CTNNA3, TRIM29, CTSB, PCDH10, HOXD10, DROSHA, PBK,
MIR34A, CD14, IGFBP2, MIR152, NSD2, SDHB, PREPL, NAMPT, SCD, CD276, CNOT12, GATA3, PDGFRA, HNF1B, AKT1, MIR493, BIRC5, ACTG2, CD40LG, NGF, PTGER3, GATA2, ITGB3, MST1R, MIR205,
MME, FGF1, DEFB4A, CSF3, SNAI2, COL18A1, HMGA1, SENP2, UTS2R, BLM, MIR145, PIK3R1, PTOV1, MCM7, EIF3B, GSK3B, GPX1, DLGAP5, MIR9-1, SOD1, ELAVL1, TRPM8, RAD51, IL4R, MMP7,
HYAL1, MAPK14, TSC1, CCL2, ADAM9, NOTCH1, NOTCH2, ZNF335, KDM4B, ID1, AKR1C3, EIF5A2, ACE, LDHB, POU2F1, SP3, BRAF, DKK3, TTF1, DDX39A, CEACAM1, APOE, EML4, PPARA, CYP1A2,
TRPV1, CDC25B, PMF1, ITGA5, S100A9, CDKN1B, DEFA3, DIABLO, CD44, CYP2A6, PTK2, ERBB2, CA9, RB1, SP1, ESR2, VEGFA, PTGS1, LEPR, CD82, TACC3, PCDH8, S100A8, HBEGF, PXN,
MIR200A, SLC2A1, MRE11, MAP2K7, SNCA, CD99, SDC4, TGFBR2, MIR195, FASN, MIR218-1, BMP2, NR1I2, CDKN2A, ADRB1, ZBTB7A, MIR182, MCL1, MTSS1, SMUG1, CHRNB4, SMAD4, CCL21, CD34, MIR708,
IL2, MKI67, CASP5, ADAM10, AQP3, MAPK11, XRCC1, SUZ12, PTCH1, MCM5, HIF1A, FERMT2, MAP2K6, OGT, UNC5B, FZD4, SNCG, MIR10B, USP2, XRCC5, RNH1, IL20, HEPACAM, CHRM2, PTMA,
FLT1, PDPN, CERS2, NAT1, LTA, HMGB1, SPAG9, SDC2, ALOX15, WIF1, MSI1, ERCC2, ZEB1, MGAT5, EPHX1, CGB3, SLC8A1, MIR1-2, THBD, MIR16-1, CADM4, GLI1, PAX5, KRT19, PIK3CG,
MIR99A, UPK2, IGFBP5, ITGA3, MIR133A1, GRK2, IL6ST, TPX2, MYC, NQO1, CXCL1, SMPDL3A, SPHK1, SP4, HGF, EPHA2, IL6, GAS5, MED19, ADRA1B, PLAU

Gene list: bladder
A membranous sac in animals that serves as the receptacle of a liquid or contains gas. (BRENDA Tissue and Enzyme Source Ontology, BTO_0000123)
